ELF4 (Homo sapiens): relations recorded in curated interaction databases

ELF4 interacts with ACTR5 (IntAct/BioGRID) [PMID 35140242]; ACTR6 (IntAct/BioGRID) [PMID 35140242]; ACTR8 (IntAct/BioGRID) [PMID 35140242]; ARID2 (IntAct/BioGRID) [PMID 35140242]; ARID4B (IntAct/BioGRID) [PMID 35140242]; ASH2L (IntAct/BioGRID) [PMID 35140242]; ASXL1 (IntAct/BioGRID) [PMID 35140242]; ASXL2 (IntAct/BioGRID) [PMID 35140242]; ATF7IP (IntAct/BioGRID) [PMID 35140242]; ATXN1 (IntAct/BioGRID) [PMID 35140242]; BAP1 (IntAct/BioGRID) [PMID 35140242]; BCL7A (IntAct/BioGRID) [PMID 35140242]; BPTF (IntAct/BioGRID) [PMID 35140242]; BRD7 (IntAct/BioGRID) [PMID 35140242]; BRD8 (IntAct/BioGRID) [PMID 35140242]; CASP4 (IntAct/BioGRID) [PMID 21988832]; CCAR2 (IntAct/BioGRID) [PMID 35140242]; CIC (IntAct/BioGRID) [PMID 35140242]; CPVL (IntAct/BioGRID) [PMID 35140242]; CXXC1 (IntAct/BioGRID) [PMID 35140242]; DMAP1 (IntAct/BioGRID) [PMID 35140242]; E2F6 (IntAct/BioGRID) [PMID 35140242]; EHMT2 (IntAct/BioGRID) [PMID 35140242]; ELF2 (IntAct/BioGRID) [PMID 35140242]; EMSY (IntAct/BioGRID) [PMID 35140242].
ELF4 interacts with EP400 (IntAct/BioGRID) [PMID 35140242]; EPC1 (IntAct/BioGRID) [PMID 35140242]; EPC2 (IntAct/BioGRID) [PMID 35140242]; FBXO4 (HPRD) [PMID 16581786]; FBXO7 (HPRD) [PMID 16581786]; FLOT1 (IntAct/BioGRID) [PMID 35140242]; FLOT2 (IntAct/BioGRID) [PMID 35140242]; FOXK1 (IntAct/BioGRID) [PMID 35140242]; GABPA (IntAct/BioGRID) [PMID 35140242]; GATAD1 (IntAct/BioGRID) [PMID 35140242]; H4C1 (BioGRID) [PMID 30804502]; H4C11 (BioGRID) [PMID 30804502]; H4C12 (BioGRID) [PMID 30804502]; H4C13 (BioGRID) [PMID 30804502]; H4C14 (BioGRID) [PMID 30804502]; H4C15 (BioGRID) [PMID 30804502]; H4C16 (BioGRID) [PMID 30804502]; H4C2 (BioGRID) [PMID 30804502]; H4C3 (BioGRID) [PMID 30804502]; H4C4 (BioGRID) [PMID 30804502]; H4C5 (BioGRID) [PMID 30804502]; H4C6 (BioGRID) [PMID 30804502]; H4C8 (BioGRID) [PMID 30804502]; H4C9 (BioGRID) [PMID 30804502]; HIRA (IntAct/BioGRID) [PMID 35140242].
ELF4 interacts with HNRNPUL1 (IntAct/BioGRID) [PMID 35140242]; INO80 (IntAct/BioGRID) [PMID 35140242]; INO80C (IntAct/BioGRID) [PMID 35140242]; KANSL1 (IntAct/BioGRID) [PMID 35140242]; KANSL2 (IntAct/BioGRID) [PMID 35140242]; KANSL3 (IntAct/BioGRID) [PMID 35140242]; KAT2A (IntAct/BioGRID) [PMID 35140242]; KAT2B (IntAct/BioGRID) [PMID 35140242]; KAT5 (IntAct/BioGRID) [PMID 35140242]; KAT6A (BioGRID) [PMID 35140242]; KAT8 (IntAct/BioGRID) [PMID 35140242]; KDM2B (IntAct/BioGRID) [PMID 35140242]; KDM5B (BioGRID) [PMID 19336002]; KDM6A (IntAct/BioGRID) [PMID 35140242]; KMT2B (IntAct/BioGRID) [PMID 35140242]; KMT2D (IntAct/BioGRID) [PMID 35140242]; L3MBTL2 (IntAct/BioGRID) [PMID 35140242]; LIN54 (IntAct/BioGRID) [PMID 35140242]; LRIF1 (IntAct/BioGRID) [PMID 35140242]; MBTD1 (IntAct/BioGRID) [PMID 35140242]; MCRS1 (IntAct/BioGRID) [PMID 35140242]; MDM2 (BioGRID) [PMID 25081543]; MGA (IntAct/BioGRID) [PMID 35140242]; MORF4L1 (IntAct/BioGRID) [PMID 35140242]; MYBL2 (IntAct/BioGRID) [PMID 35140242].
ELF4 interacts with NFE2L2 (IntAct/BioGRID) [PMID 32911434]; NFRKB (IntAct/BioGRID) [PMID 35140242]; NPM1 (BioGRID) [PMID 23393136]; NT5C2 (IntAct/BioGRID) [PMID 35140242]; NUP43 (BioGRID) [PMID 26912792]; PBRM1 (IntAct/BioGRID) [PMID 35140242]; PCGF6 (IntAct/BioGRID) [PMID 35140242]; PHF10 (IntAct/BioGRID) [PMID 35140242]; PHF12 (IntAct/BioGRID) [PMID 35140242]; PML (BioGRID/HPRD) [PMID 14976184]; POGZ (IntAct/BioGRID) [PMID 35140242]; PSMB5 (IntAct/BioGRID) [PMID 35140242]; RARA (BioGRID) [PMID 23393136]; RBBP5 (IntAct/BioGRID) [PMID 35140242]; RPS27A (HPRD) [PMID 16581786]; RUNX1 (IntAct/BioGRID/HPRD) [PMID 10207087, 14970218]; SEC13 (IntAct/BioGRID) [PMID 35140242]; SENP5 (IntAct/BioGRID) [PMID 35140242]; SET (IntAct/BioGRID) [PMID 21988832]; SETD1A (IntAct/BioGRID) [PMID 35140242]; SGF29 (IntAct/BioGRID) [PMID 35140242]; SINHCAF (IntAct/BioGRID) [PMID 35140242]; SKP2 (BioGRID/HPRD) [PMID 16581786]; SLC25A11 (IntAct/BioGRID) [PMID 35140242]; SMARCA2 (IntAct/BioGRID) [PMID 35140242].
ELF4 interacts with SMARCD1 (IntAct/BioGRID) [PMID 35140242]; SMARCD2 (IntAct/BioGRID) [PMID 35140242]; SMCHD1 (IntAct/BioGRID) [PMID 35140242]; SP2 (IntAct/BioGRID) [PMID 35140242]; SRCAP (IntAct/BioGRID) [PMID 35140242]; SUPT20H (IntAct/BioGRID) [PMID 35140242]; SUPT7L (IntAct/BioGRID) [PMID 35140242]; TADA2A (IntAct/BioGRID) [PMID 35140242]; TAF12 (IntAct/BioGRID) [PMID 35140242]; TAF2 (IntAct/BioGRID) [PMID 35140242]; TAF3 (IntAct/BioGRID) [PMID 35140242]; TAF4 (IntAct/BioGRID) [PMID 35140242]; TAF5 (IntAct/BioGRID) [PMID 35140242]; TAF5L (IntAct/BioGRID) [PMID 35140242]; TAF6 (IntAct/BioGRID) [PMID 35140242]; TRIM24 (IntAct/BioGRID) [PMID 35140242]; TRIM33 (IntAct/BioGRID) [PMID 35140242]; TRRAP (IntAct/BioGRID) [PMID 35140242]; UBA52 (HPRD) [PMID 16581786]; UBB (HPRD) [PMID 16581786]; UBC (HPRD) [PMID 16581786]; UCHL5 (IntAct/BioGRID) [PMID 35140242]; VPS72 (IntAct/BioGRID) [PMID 35140242]; YY1 (IntAct/BioGRID) [PMID 35140242]; ZHX1 (IntAct/BioGRID) [PMID 35140242].
ELF4 interacts with ZHX2 (IntAct/BioGRID) [PMID 35140242]; ZMYM4 (IntAct/BioGRID) [PMID 35140242]; ZNF148 (IntAct/BioGRID) [PMID 35140242]; ZNF644 (IntAct/BioGRID) [PMID 35140242]; ZNF687 (IntAct/BioGRID) [PMID 35140242]; ZZZ3 (IntAct/BioGRID) [PMID 35140242].